Organism: Xenopus tropicalis
Source: Gene Ontology annotations
Aspect: biological process
Evidence codes: IBA biological aspect of ancestor

Genes annotated directly: involved in, IBA (5):
atp2c1, atp2c2, slc11a1, slc11a2, slc30a10

Further genes annotated to more specific terms (2):
- slc39a14 (solute carrier family 39 (zinc transporter), member 14)
- tmem165 (transmembrane protein 165)

GO term: manganese ion transport
The directed movement of manganese (Mn) ions into, out of or within a cell, or between cells, by means of some agent such as a transporter or pore.
Identifier: GO:0006828
Parent terms: is a transition metal ion transport
Child terms with annotated genes: manganese ion transmembrane transport (2)
